# Monosomy 7 Myelodysplasia and Leukemia Syndrome 1

Organism: Rattus norvegicus
Source: Rat Genome Database disease ontology annotations
Evidence codes: ISO sequence orthology

Genes annotated directly (1):
- Samd9l (sterile alpha motif domain containing 9 like): ISO from OMIM; ISO from ClinVar PMID:25741868

Identifier: DOID:9007085
Synonyms: chromosome 7q deletion; M7MLS1; MLSM7; monosomy 7 of bone marrow; myelodysplasia and leukemia syndrome with monosomy 7
Parent terms: is a Monosomy 7 Myelodysplasia and Leukemia Syndrome
